microRNA set: mir-615
Species: Rattus norvegicus
Database: miEAA, miRBase Family precursor

microRNAs (1):
- rno-mir-615
